heteromeric SMAD protein complex
Macaca mulatta, Gene Ontology annotations

A protein complex composed of SMAD family proteins, a transcription factor complex which binds to the promoters of target genes and recruits co-activators and histone acetyltransferases, facilitating transcription. Phosphorylation of the non-SMAD4 subunit(s) enables binding of SMAD4 to form heteromeric complexes that enter the nucleus to initiate gene transcription. DNA-binding specificity is conferred by other transcription factors binding to SMAD complexes. Interactions with coactivators or corepressors modulate their transcriptional activity. Can be heterotrimeric or heterodimeric.

Identifier: GO:0071144
Parent terms: is a SMAD protein complex; is a RNA polymerase II transcription regulator complex
Aspect: cellular component
Evidence codes: IBA biological aspect of ancestor; IEA electronic annotation

Genes annotated directly: part of, IBA; IEA (4):
SMAD1 SMAD2 SMAD3 SMAD4

Genes annotated directly: part of, IBA (4):
- SMAD5 (SMAD family member 5)
- SMAD6 (SMAD family member 6)
- SMAD7 (SMAD family member 7)
- SMAD9 (SMAD family member 9)
